establishment of epithelial cell planar polarity
Xenopus laevis, Gene Ontology annotations

The specification and formation of the polarity of an epithelial cell along the plane of the epithelial tissue.

Identifier: GO:0090163
Parent terms: is a establishment of epithelial cell polarity
Aspect: biological process
Evidence codes: IMP mutant phenotype

Shown not to apply (2):
- septin7.L (septin 7 L homeolog): acts upstream of or within, IMP PMID:20671153
- wdpcp.L (WD repeat containing planar cell polarity effector L homeolog): acts upstream of or within, IMP PMID:20671153
